persistent ultimobranchial bodies
Mus musculus, Mouse Genome Informatics, Mammalian Phenotype annotations of single-gene genotypes

partial or complete failure of the ultimobranchial bodies to fuse with the ventral thyroid primordium; as a result, ultimobranchial bodies remain as unilateral or bilateral vesicles composed exclusively of calcitonin-producing cells

Identifier: MP:0013290
Synonyms: persistent corpus ultimopharyngeum; persistent postbranchial bodies; persistent telobranchial bodies; persistent telopharyngeal bodies; persistent ultimobranchial glands; persistent ultimopharyngeal bodies
Parent terms: is a abnormal ultimobranchial body morphology

Genes whose perturbation gives this phenotype (1):
- Eya1 (EYA transcriptional coactivator and phosphatase 1): Eya1<tm1Rilm>/Eya1<tm1Rilm> PMID:12070080
